Gene list: crkii
Species: Homo sapiens
Database: Harmonizome dataset GeneRIF Biological Term Annotations
Set type: biological term
Association: gene-biological term associations from literature-supported statements describing functions of genes
Measurement: association by literature curation

Genes (8):
CRKL, LCK, ZAP70, DOCK1, PPIA, ABL1, ELMO1, CRK
